# Congenital Bilateral Cataracts

Organism: Homo sapiens
Source: Harmonizome dataset DisGeNET Gene-Disease Associations
Set type: disease
Association: gene-disease associations curated from genetic association studies
Measurement: genetic association by data aggregation from genome-wide association and other genetic association studies

Genes (8):
- CRYGS (crystallin gamma S)
- CYP27A1 (cytochrome P450 family 27 subfamily A member 1)
- GALK1 (galactokinase 1)
- GJA3 (gap junction protein alpha 3)
- HMGA2 (high mobility group AT-hook 2)
- INS (insulin)
- SORD (sorbitol dehydrogenase)
- SPTLC1 (serine palmitoyltransferase long chain base subunit 1)

Link: https://www.disgenet.org/browser/0/1/0/C3277059
